gga-miR-6686-3p
Gallus gallus, miRDB v6.0

Method: targets predicted by MirTarget, scored from 50 to 100; a score above 80 is most likely real

Predicted targets, score 80 to 90 (23):
ATRNL1, COL3A1, EIF3J, HPS5, KCNAB1, LGR4, LMO4, NATD1, NDE1, NR5A2, P4HA3, PLEKHA2, RFC3, RFLNA, SH3YL1, SLITRK1, SMURF1, TAF2, THUMPD3, TMEM204, TMEM33, TMPRSS4, UGGT1

Predicted targets, score 90 to 100 (7):
- ANKHD1 (ankyrin repeat and KH domain containing 1)
- DEAF1 (DEAF1 transcription factor)
- FCRL4 (Fc receptor like 4)
- PES1 (pescadillo ribosomal biogenesis factor 1)
- RPRD1B (regulation of nuclear pre-mRNA domain containing 1B)
- WDSUB1 (WD repeat, sterile alpha motif and U-box domain containing 1)
- WWP1 (WW domain containing E3 ubiquitin protein ligase 1)

Transcript models since retired from RefSeq, score 80 or more (12):
XM_004945281, XM_004945283, XM_015275518, XM_015281007, XM_015282814, XM_015282815, XM_015290156, XM_015293518, XM_015293519, XM_015298631, XM_015298637, XM_426077
